Organism: Homo sapiens
Source: Harmonizome dataset HMDB Metabolites of Enzymes
Set type: metabolite
Association: protein-metabolite associations by manual literature curation
Measurement: association by literature curation

Genes (34):
- APOA1 (apolipoprotein A1)
- APOA4 (apolipoprotein A4)
- APOA5 (apolipoprotein A5)
- APOB (apolipoprotein B)
- APOC3 (apolipoprotein C3)
- APOE (apolipoprotein E)
- CD36 (CD36 molecule (CD36 blood group))
- CEL (carboxyl ester lipase)
- CES1 (carboxylesterase 1)
- CETP (cholesteryl ester transfer protein)
- CPT1A (carnitine palmitoyltransferase 1A)
- CPT1B (carnitine palmitoyltransferase 1B)
- CPT2 (carnitine palmitoyltransferase 2)
- DGAT1 (diacylglycerol O-acyltransferase 1)
- DGAT2 (diacylglycerol O-acyltransferase 2)
- LIPA (lipase A, lysosomal acid type)
- LIPC (lipase C, hepatic type)
- LIPE (lipase E, hormone sensitive type)
- LIPF (lipase F, gastric type)
- LIPG (lipase G, endothelial type)
- LPL (lipoprotein lipase)
- MGLL (monoglyceride lipase)
- MOGAT1 (monoacylglycerol O-acyltransferase 1)
- MOGAT2 (monoacylglycerol O-acyltransferase 2)
- MOGAT3 (monoacylglycerol O-acyltransferase 3)
- MTTP (microsomal triglyceride transfer protein)
- P4HB (prolyl 4-hydroxylase subunit beta)
- PLB1 (phospholipase B1)
- PNLIP (pancreatic lipase)
- PNLIPRP1 (pancreatic lipase related protein 1)
- PNLIPRP2 (pancreatic lipase related protein 2 (gene/pseudogene))
- PNPLA3 (patatin like domain 3, 1-acylglycerol-3-phosphate O-acyltransferase)
- PNPLA4 (patatin like domain 4, phospholipase and triacylglycerol lipase)
- SLC27A1 (solute carrier family 27 member 1)

Gene set: TG(15:0/18:4(6Z,9Z,12Z,15Z)/22:5(7Z,10Z,13Z,16Z,19Z))
Link: http://www.hmdb.ca/metabolites/HMDB43682
